MAPT (Homo sapiens): relations recorded in MSigDB transcription factor motif sets

MAPT has its expression controlled by E2F1; E2F4; GTF3A; KLF12; LEF1; LMO2; MAZ; MEIS1; NF1; NFE2L1; NRF1; PAX4; RB1; SP1; TCF3; TFDP1; TFDP2; YY1.